# PD182433

Organism: Homo sapiens
Source: Probes & Drugs

Targets (4):
- ALOX5 (arachidonate 5-lipoxygenase): biochemical pActivity 5.77
- CNR2 (cannabinoid receptor 2): biochemical pActivity 5.88
- PTGS1 (prostaglandin-endoperoxide synthase 1): biochemical pActivity 6.1
- PTGS2 (prostaglandin-endoperoxide synthase 2): biochemical pActivity 5.68
